hsa-miR-514
Homo sapiens, Harmonizome dataset TargetScan Predicted Conserved microRNA Targets

Link: http://www.targetscan.org/cgi-bin/targetscan/vert_70/targetscan.cgi?mirg=hsa-miR-514
Set type: microRNA
Association: target gene-microRNA associations predicted using conserved miRNA seed sequences
Measurement: association by computational motif search

Genes (309):
FHAD1, TSPAN9, USP27X, SYT11, EML6, ITGA10, GLI2, ARHGEF9, AFDN, TMEM68, ZNF536, TPR, USO1, SESN3, ZNF474, COQ10B, PPIL4, MVB12A, FOXP1, PTEN, FOXO4, KLF13, ZNF800, KCNB1, PRSS54,
CHD7, ATP8B1, ATXN3, COL2A1, REPS2, VCPIP1, ARFGAP2, TCF12, RBX1, HEATR5A, AFF4, C6orf62, KCNMB3, RAB3A, MID2, TMEM50A, SPTLC3, FAM117A, ANO5, NCOA7, DIP2B, CDC14B, ITIH1, NPAS3, ECE1,
QSER1, ZNF282, BAALC, KATNAL1, MYRIP, PTPRG, C2CD5, VTI1A, PEG3, C7, CABLES1, SVIL, CCNE2, AP3D1, OAZ2, IGBP1, NR3C1, ARHGEF28, RABGAP1, ZC3H14, SLC30A8, SEPHS1, PPM1F, HNRNPA3, RTN1,
NRXN3, VAT1, SNX13, TPPP, UGDH, AIMP1, UBQLN2, AGAP1, PRR15, NUP50, SESTD1, HECTD2, TAOK2, ACVR2B, RFFL, DDHD1, GOLT1B, KIAA1549, PRELID3B, SEPSECS, ATG2B, SPATA6, CYBRD1, MCFD2, DBT,
UHMK1, CIPC, HBEGF, ATG12, MXD1, PDIK1L, SRGAP1, TGIF2, PPP2R1A, AR, DBR1, MAGI2, TMEM260, ANKH, PIK3R5, ZNF345, UNC80, CSMD1, PORCN, MYLIP, C12orf42, MVB12B, MTX3, CHST11, PRDM1,
INTS6, BCAS4, TET2, CYTH1, UPK1B, GRM1, PIK3C2B, ANO6, PELI2, SMURF1, PPIL1, CUL2, EXPH5, MMD, MEIS2, UBE2W, ARHGAP44, NR1D2, NEDD4L, ARL3, OR51E2, FAM8A1, MBOAT2, NLN, CYFIP2,
BTLA, ANK1, RPL15, KLF6, HDAC2, PITX2, ROBO2, SYT2, PDK4, DLX1, KHDRBS2, PJA2, PRKD1, ANKRD49, ST20-MTHFS, CRK, KCNJ12, MTHFS, KANK4, STARD13, CORO1C, FGFR1, GON7, NOVA1, CALM1,
SSH1, RRAGD, CHD1, FZD4, PPP3R1, CARM1, STXBP4, SPTBN1, CDIN1, GLIS3, KDM6A, JADE1, USP48, CPEB3, SDK2, FBXO48, CDH22, PCGF5, ZIC1, SETD1B, RYBP, ATP13A3, SEC23IP, MBTD1, SHISA6,
STX17, SLC12A2, JAG1, ZNF655, DGAT1, TSC1, LARP4, SOX17, NKX2-1, TUBD1, ZYG11B, CCNG2, ARB2A, ZNF618, KLHL29, AKAP13, AKAP19, ERC1, HAPSTR1, PAX6, TBL1X, LONRF2, TTC28, XPR1, ANKRD6,
CSRNP3, SRSF1, ACVR1C, HOXC10, ACADSB, ZBTB18, UBN2, TENM1, DNAAF9, EXOC5, NACC2, MDGA2, TMEM106B, SMIM21, ZNF770, RAP1GDS1, BLOC1S5, ZMYM3, SERBP1, KLF3, RGS6, DDX3X, SLC39A9, ENAH, HNRNPC,
USH2A, BMF, E2F3, PACSIN1, NEUROG2, ARSB, GATAD2B, HELZ, KPNA6, CLDN16, TOM1L2, NEXMIF, RBBP4, RNF144A, GPR82, ZNF831, RORA, ZBTB41, KIF3B, TSHZ2, ABI2, TRIM2, KLF12, MEF2D, MGAT4A,
BMPR2, RAB6B, NAA15, SBNO1, CACNA2D2, NEGR1, QKI, GOSR1, PHC3, AGO4, DSEL, NFIA, MTMR3, FRMPD4, DNAL1, FAXC, TAL1, PPP1CB, ZFHX3, C1GALT1, BCL2, DGKE, MAF, CACNG2, SPOPL,
ELAPOR2, KCNN3, DNAJC6, RAG1, RAP2B, NOTCH2NLA, CNOT6L, CBX5, DCC
